GO0045664 regulation of neuron differentiation
Homo sapiens, miEAA, miRWalk GO mature

microRNAs (77):
- hsa-miR-221-3p
- hsa-miR-18a-5p
- hsa-miR-215-5p
- hsa-miR-615-3p
- hsa-miR-324-5p
- hsa-miR-19a-3p
- hsa-miR-374a-5p
- hsa-miR-15a-5p
- hsa-miR-301a-3p
- hsa-let-7a-5p
- hsa-miR-16-5p
- hsa-miR-378a-3p
- hsa-miR-361-3p
- hsa-miR-148b-3p
- hsa-miR-877-5p
- hsa-miR-562
- hsa-miR-154-5p
- hsa-miR-425-5p
- hsa-miR-320b
- hsa-miR-124-3p
- hsa-miR-130b-3p
- hsa-miR-27b-3p
- hsa-miR-106b-5p
- hsa-miR-149-5p
- hsa-miR-182-5p
- hsa-miR-27a-3p
- hsa-miR-10a-5p
- hsa-miR-505-5p
- hsa-miR-17-5p
- hsa-miR-196a-5p
- hsa-miR-302b-3p
- hsa-miR-296-3p
- hsa-miR-320a-3p
- hsa-miR-206
- hsa-miR-29c-3p
- hsa-miR-107
- hsa-miR-519a-3p
- hsa-miR-32-5p
- hsa-miR-342-3p
- hsa-miR-379-5p
- hsa-miR-484
- hsa-miR-29b-3p
- hsa-miR-222-3p
- hsa-miR-196b-5p
- hsa-miR-185-5p
- hsa-miR-423-5p
- hsa-let-7b-5p
- hsa-miR-877-3p
- hsa-miR-1301-3p
- hsa-miR-33a-5p
- hsa-miR-335-5p
- hsa-miR-302d-3p
- hsa-miR-19b-3p
- hsa-miR-519d-3p
- hsa-miR-130a-3p
- hsa-miR-26b-5p
- hsa-miR-519c-3p
- hsa-miR-103a-3p
- hsa-let-7d-5p
- hsa-miR-98-5p
- hsa-miR-25-3p
- hsa-miR-96-5p
- hsa-miR-29a-3p
- hsa-miR-132-5p
- hsa-let-7d
- hsa-miR-155-5p
- hsa-miR-192-5p
- hsa-miR-141-3p
- hsa-miR-26a-5p
- hsa-miR-20a-5p
- hsa-miR-324-3p
- hsa-miR-30c-5p
- hsa-let-7c-5p
- hsa-miR-186-5p
- hsa-miR-125b-5p
- hsa-let-7e-5p
- hsa-miR-193b-3p
